# SMARCB1 (SWI/SNF related BAF chromatin remodeling complex subunit B1) (part 4 of 7)

Organism: Homo sapiens
Source: GTRD 20.06
Method: at least one ChIP-seq meta-cluster of the factor in the promoter, -1000 to +100 bp from the transcription start site

Bound genes, continued:
DRC5, SNRNP200, NDUFA8, VHL, SMAD7, ENSG00000224224, KMT5B, HOXB-AS1, AC129492.2, ADCY9, ENSG00000225727, ETS2, KIAA0408, PCNA, HPDL, PHPT1, KIF2A, KMT2A, CRX, ADAMTS17, MAGI2, TVP23B, EXD1, LARP4, PSMD8,
TMEM117, RNF20, B4GALNT1, XYLT2, ANKRD13C, PPP1R14A, NBPF25P, ENSG00000238221, RSRC1, BCAP29, FIBP, ATP5MF, GPR155, RASSF1-AS1, AL138966.2, AP1S1, ARFGEF3, PHIP, BPHL, PIBF1, PKD1P6, ZFAS1, FZD8, CCDC78, ENPP3,
CTSV, RUFY1, JMY, ENSG00000164053, FGF14, AC078980.1, AC091962.1, MIR4425, AC003988.1, ERCC6L2, SLIRP-OT1, AK4, ATP5F1E, ENSG00000262583, CERK, YJU2, DNMT3A, ENSG00000225507, NDRG1, PHB2, ENSG00000223725, TLK2, NUDT16L1, RPS19, NDUFA12,
GOLM2, H2AC14, MRGPRF, FPR1, LOC105373418, TUBA4A, KCNQ1, AMBRA1, MIR6853, ARHGEF39, ODAM, RMRP, PHKB, GORAB-AS1, SLC25A39, NTAQ1, HLF, DCAF13, TM9SF3, SLC8A1, BRSK1, CCDC169-SOHLH2, BLOC1S5, SLC37A3, MRAS,
ZRANB2-DT, NDUFAF3, PYGL, ENSG00000276528, ZNF516, DNAJC8, POLR1G, MIR345, RN7SKP196, ENSG00000246250, COA1, PSENEN, PTBP1, SPPL2A, HAGH, NRTN, AGFG1, MUCL1, SVOP, VTRNA1-1, THAP3, ZNF165, PDE4D, SPCS2, ENSG00000234494,
RFFL, OCRL, MRGPRG-AS1, LINC01145, HYAL3, ENSG00000255533, AC005391.1, MCOLN1, NT5DC3, SVEP1, H3C12, KHDRBS1, ZNF460, PRR13, ARRB2, ENSG00000262481, ENSG00000233664, GAS6-DT, NCBP3, LINC02366, DAG1, CEP43, POMT1, ELP4, RABL2B,
CHSY1, MOGS, ABHD17B, TMEM59, AC005288.1, AC009806.1, RECQL5, ENSG00000280778, LOC124900339, ZC3H12C, CDH8, LINC00885, LDHA, PRKN, ADAMTS15, ZNF862, ENSG00000232874, MARCHF4, ANKHD1-DT, ENSG00000234076, AZI2, LIN7C, TRIM9, TRCR1, CREB5,
NDUFA13, LMCD1, FBXL4, NOX5, CLP1, SORD2P, LYPD3, LPAR1, AL133297.1, AL049796.1, MIR4515, ZNF687, CHMP1B, SLC10A7, ENSG00000227857, ZNF346, NOAZFP, GPSM2, UBC, MIR548F2, HSD17B6, AC108752.1, SSRP1, ENSG00000238041, ZNF524,
COMMD10, THAP4, UBE2Q2P7, TXLNB, SPESP1, AC011498.1, IER3, ENSG00000229291, CYP7B1, IKZF4, BHLHE40, CORO6, ITGA6, CLDND2, AP001596.1, ATP11C, H3C10, PRR7, MAN2A1, ZNF85, HS1BP3, ANKRD40, ENSG00000176912, RPL6P30, AL645924.1,
NCDN, OBSL1, ZNF221, LOC124900375, ENSG00000273961, H2AC25, ENSG00000237557, KTN1, LGR5, OIP5, COPA, AL357673.2, ENSG00000111671, AL034548.1, CHN2, CAAP1, HNRNPUL2-BSCL2, MAN1B1-DT, GPN2, ZC3H10, RNA5SP277, ENSG00000231188, AC013565.3, NAA15, CAMSAP3,
VKORC1, PCDH19, AMPD2, ZC2HC1C, PIGV, ACO2, ZBED3-AS1, CDKN2B, RPP14, INPP5E, TMEM192, RPS6KA4, DNAJB4, LOC105371956, TUBB8P6, ZNHIT3, CNPY2, COX6B2, TMEM200A, LINC01925, ENSG00000224040, RNU5F-1, ZNF843, MIX23, FXYD3,
OPTN, RAD21-AS1, ARL6IP5, MTMR14, CFAP300, SLC35G1, CXCL1, MIR942, CDKN1A, SENP8, EXT2, RNF31, CCDC97, LMNB1-DT, GTF2IP12, RNF138P2, CYB5D1, TMEM245, DZIP3, FBH1, FAM3C, ADPRS, PDPK1, TPM3, MED28,
EPHA4, BBS1, CLDN6, SSC4D, CARS1, VTN, KAT8, REXO5, IVD, RHOC, VPS11, SUGT1P4-STRA6LP-CCDC180, AC016526.4, DLG4, ETHE1, CEP68, ZFAND6, ENSG00000250039, DDX31, MYNN, NDUFA7, EXOC2, TPD52L1, MARK1, PFN2,
GDAP2, ZNF441, GOLPH3, ADGRV1, LOC105377261, SYS1-DBNDD2, RNF130, ARID4A, LINC02325, EPHB6, SCAF11, ENSG00000229609, RALGPS2, ZFHX4, NANOS2, MRNIP, C16orf46, TULP3, ENSG00000274396, ENSG00000271857, SLC25A5-AS1, TMOD3, VASH1, ENSG00000267552, NASP,
CFAP206, CNPY4, SLFN5, DLG1-AS1, ARHGEF10, YWHAH, IL5RA, RALGAPB, FAS, ENSG00000230630, KLHL29, NIP7, ESPL1, SMIM36, ZFP36, QSOX2, KCNJ5-AS1, SLC66A3, MISP3, CAST, C11orf71, GDPD4, ENSG00000235944, DDX54, ARHGAP44,
CCDC92B, FHIP1A, SCUBE3, WDR35, LIG1, AC027335.1, VEGFA, FOXM1, ENSG00000260239, RAP2A, PAIP2, DCXR, SLC6A17, LRRC14, MLST8, ACAT1, NSMAF, CEND1, CD22, MYOM3, TRIM55, SPOPL, VCL, LTBP4, SMIM10L1,
VPS35L, TMED2, FAM178B, SPCS3-AS1, ENSG00000280329, ENSG00000281162, PLSCR4, NDUFA11, CACNA1D, MIR3621, PDE7A, ENSG00000247324, SNORA24, THOC7, MAP2, COMMD2, ENSG00000257763, TEN1, KDF1, TSHZ2, RANBP6, ENSG00000141979, VRK3, ORMDL2, NQO2,
JADE1, ANP32A, SSR4P1, ENSG00000273155, JRKL, NARF-AS2, XPO1, WDR26, TBX18, RTCA, AC087289.2, HLX, GPS1, HAX1, TMEM131L, MPG, RASSF1, AL391262.1, PRRG4, PTH2R, AL662884.1, NOP53, PRIMPOL, SLC52A2, EIF3B,
MTMR1, ENSG00000261067, RNF32-DT, ENSG00000280032, LINC01291, CPNE4, SLC17A7, AC062015.1, PTPRF, MSANTD2-AS1, MTHFD2L, AC012313.7, MIR615, C16orf89, TAF15, RNU6-821P, MAPKAPK3, PKP1, DPEP1, B4GALT6, AC005342.1, BAG1, GRID1, EVA1B, BHLHE40-AS1,
SEMA6A-AS2, HRH1, TAOK3, ENSG00000274798, FBXL8, FIS1, DPP8, ZNF516-DT, INPP4A, ENSG00000188002, MFSD6, ELF2, EPHA5, ZNF428, ENSG00000254367, SERTAD2, TNK2, ENSG00000259288, RPL21P92, OLFM3, SPAG5, ZC4H2, OAF, CUL9, LY6S-AS1,
SSU72, ENSG00000257146, CHRAC1, H2AC7, AP5B1, ZNF491, PUM2, BET1, SMIM13, TJP2, GASK1A, TGFBI, ADM, ENSG00000271918, TEX15, DDAH1, EPB42, NDNF, COX18, EXOC6, DNASE1L3, STARD4, RPS14P10, SOX10, GPR137C,
SYT7, LPCAT3, PHF5A, AL359880.1, MAML3, BCAN-AS2, NPR3, LINC02843, GATC, ENSG00000274430, AMN1-AS1, ENSG00000225969, GSR, PHLPP1, ITPKC, TSNAX-DT, ZSWIM4, TRIM16, EIF4EBP2, LLPH, ENSG00000282527, CFAP276, ENSG00000251249, POLR2J4, BORA,
HTATIP2, AC211433.2, CCDC39-AS1, ARHGEF4, FAM237A, IGFBPL1, KIF3A, ELK2AP, MKI67, ENSG00000235911, STRC, C2CD2L, SLC5A9, ZMAT3, PARGP1, MYO7A, APBB2, PAOX, ENSG00000272205, GID4, S100A1, KCNE3, ENSG00000233891, ENSG00000237436, ENSG00000238061,
ENSG00000258503, LINC02753, DPH1, RNA5SP146, SEMA5A, TGM2, ZNF202, LTBR, FBXO30, TFIP11-DT, AL590787.1, PCED1B-AS1, ENSG00000254333, RTN4RL1, SAP30L-AS1, WRNIP1, TRIM33, ITGB5, AC106874.1, LINC03065, ALG9, YY1, FGF11, RPS12, SNORD48,
SPRY2, SH3BP1, BTG2-DT, YIF1A, DBF4, PLA2G6, PSPH, CAPN8, CSPG5, NIBAN1, PPIA, AC116351.2, MIR4500HG, AC008403.3, NCCRP1, ZNF76, ENSG00000241411, ABT1, LSM3, ENSG00000228238, ENSG00000250938, MPDU1, RUSF1-DT, AC067930.1, PCLO,
ENSG00000277324, EIF4E2, MIR3193, ENSG00000231802, AHNAK, TMPO-AS1, ENSG00000259130, WDR44, ANGPTL6, SORD, KCNH1, HOXD11, TERF2, AC104564.2, ZNF384, ENSG00000261147, CPVL, CEBPZ, ACADSB, ATOH1, PPP4R3B-DT, ZNF354C, PRKG1, OTUD5, CSAD,
ARHGAP28, UNK, ARL8A, RYR3, CFAP52, FASTKD2, PGAM1P5, ENSG00000226912, FZD6, WDR89, RNU6-85P, GPR176, ZNF598, PELO-AS1, SNORD58A, MIPEPP3, SIX5, MACF1, AGPS-DT, ILK, AL160313.1, NPL, CDC42BPB, KLHL42, LOC105370024,
ENSG00000267750, CAPS2, ZNF764, ENSG00000268750, ENSG00000231441, ZNF71, CFAP119, MICU2, APMAP, POLR1C, ENSG00000241416, USP53, CYP4F22, CCDC88C, RSU1, LPIN1, DTWD2, USP10, AC073343.2, BTF3L4, ASH2L, STRADA, NIT2, ACOT12, TRUB2,
AC020558.1, ATP1B1, RTN4IP1, ENSG00000251508, NME6, LEMD2, MEST, RBM4B, ENSG00000181741, KIRREL3-AS3, VCF1, WNT10A, POLD2, ZNF589, ACAD9, NORAD, KATNAL1, LOC124907725, PALM2AKAP2, ZBTB1, RABL3, LARS1, ENSG00000276116, MPPE1, PRAME-AS,
TENT5A, SLC35F5, ORMDL1, DCAKD, PRKAB2, TPD52, CCDC9, APLP1, KYAT1, PLBD1, ENSG00000267506, DNAAF3, ZKSCAN7, AC022098.2, ENSG00000234233, ZNF41, RBBP8, TMTC3, AL358472.4, ARL6IP6, CPSF4L, KLHL20, ENSG00000259477, LRRC7, MXRA7,
CLDN14, H2AJ, AL357127.1, PRDM6-AS1, SCML2, AC011518.1, ENSG00000231584, AP000894.4, USF3, SDHD, RPGRIP1L, ALOXE3, KBTBD8, TMED1, SLC4A1AP, ARRDC4, CHCHD2P1, SKIC2, AC060234.1, IDE, EIF1B, ABCG1, ARL2-SNX15, GNAL, CEP104,
PAXBP1-AS1, MIR4664, LINC00609, YIPF2, STUB1-DT, FAM107B, LOC101929657, ZNF689, NUFIP1, ENSG00000228262, PCNX1, C11orf98, SRSF8, VPS51, HMGXB3, SLC7A11, CLIC3, ZNF440, ENSG00000263307, FAM32A, ENSG00000259275, TMEM144, LINC00607, ISY1-RAB43, ENSG00000212127,
ENSG00000283563, LINC01091, ENSG00000176933, MFSD11, DLL3, LCMT1-AS1, PANK1, THEMIS2, ENSG00000279840, ASB6, IGLV6-57, RFC4, FGFR4, AL365295.1, ACTR10, PIP5K1C, ENSG00000229539, FAM167A, SPSB3, AC004156.1, UHMK1, MRS2, NUDT18, SLC52A3, NEMP2,
SVIL, PLEK2, CBLL1, SGPP1, DRAM2, NAV2, ANKRD34B, ZNF331, GPHRA, GABARAP, ENSG00000272967, PUSL1, EHD4-AS1, MGAT5B, BAZ1A-AS1, MON1A, BRD3, IFI27L1, CYP2U1, ENSG00000106540, ADAM19, SLC17A6, OAS3, PPM1K-DT, ENSG00000259380,
INSIG2, MIR4754, MEF2A, RPS23, TTC28-AS1, CYFIP1, FGF5, CDKN2D, LINC01833, SEPTIN10, ENSG00000260404, FABP3, SEMA5B, MT-RNR1, MAPK8IP2, SAMD8, CHEK2, VWA2, INCA1, ENSG00000186854, PRANCR, FAM162B, AL139288.1, ENSG00000198948, ADHFE1,
OR7E14P, TSNAX, JSRP1, SCAMP1-AS1, SYT17, PPFIA4, TANK, ORC1, TMPOP2, B3GNT3, CAPN1, ENSG00000272273, SDHC, DCPH1, SMC2, CR1, RBM27-POU4F3, SYTL2, FARP1, YAP1, STXBP5L, STK35, IGFLR1, PTPN9, WIZ,
DCAF16, UTP23, NCS1, ENSG00000279993, ALOX5, AL139384.2, TP53BP2, OXA1L, ARPC5, ENSG00000279859, SLC50A1, TGOLN2, ENSG00000151067, RNA5SP60, MRPS2, TRAJ7, GIMAP2, HNRNPD, AKAP9, SLC2A1, ANXA2, C1orf21-DT, SPATS2, NUP133, AGO2,
VCPKMT, XAF1, MIR302C, ENSG00000226964, DNAAF19, TGIF2-RAB5IF, AC004691.1, STARD7, IFFO2, PURA, HSD52, CISD1, COX10-DT, MGME1, MIB1, IL18R1, NKAIN1, PDGFA, AL451069.2, LINC01445, CRTC1, SLC17A8, ENSG00000253395, DRC8, CPEB1,
KRT7-AS, FIP1L1, ZCCHC2, HNRNPA3P8, IFT25, LY6E, CELF5, MEA1, EIF4G3, AL445645.1, CARNMT1, CNIH2, PCDHB13, RANBP9, FAM110A, LHFPL6, LINC01623, ENSG00000278388, BCL2L2-PABPN1, UBTD2, ENSG00000272459, TMEM184C, C11orf65, ACTG1P15, FOLR3,
SHROOM1, FAM81A, SLC25A51, MIR4449, AC067817.2, PCF11, DTX1, RPL26L1-AS1, TTC39A, ENSG00000270024, GALNT11, ENSG00000246560, NIF3L1, CD101-AS1, ENC1, MIR1245B, ZNF704, SCAT2, ESR2, MYO3B-AS1, STK11, STIM1, EIF3D, CLCN7, ENSG00000251151,
LIMK2, NDC1, KCTD21-AS1, CCNL1, CCDC169, ENSG00000272647, KIF7, ESAM, BSX, TTC9-DT, RGS3, ENSG00000267475, FADS2, ITGA1, LOC101928893, AKAP19, LHX3, NAA40, ZNF808, COL7A1, CCDC83, SCO2, ENSG00000260219, ERVMER34-1, AC022007.1,
HIVEP2, THAP6, CCDC137, AL355297.3, CCDC69, MSMO1, RASSF3, SMAD1, RAB25, GPT2, AC027237.4, LAMP1, ENSG00000283151, SIAH1, ESYT1, AC136475.4, ZNF423, RAB3D, MYO18B, RFXANK, B3GALT9, RASA2, HDHD5-AS1, SNTG1, ONECUT2,
PHLPP2, AC009812.1, DGKD, SPAG1, SLC25A1, AC019257.2, CATSPERE, NSF, RPS20P28, RAP1GDS1, AMD1, HIKESHI, LOC101928782, AP000350.5, SLC33A1, ASTN1, AL138831.1, SH3D19, SNORA14B, UMAD1, KCND2, AAMP, ENSG00000256742, AP001437.1, ENSG00000215838,
ELAPOR1, SEC14L1, SPIN2B, SELENOOLP, RRP8, RPS21, GPX4, CCNG2, CRCP, SUSD5, ERN1, MYO9A, TLR5, NRXN3, OS9, ENSG00000230216, B3GAT1, BCL2, TBL1XR1, ENSG00000229334, RNF217, SYT1, TNS4, H2BC11, PELP1-DT,
EEF1AKMT1, AL513122.2, AC090409.1, CAB39L, LOC100422287, FBXO46, ZSCAN5A, LOC124902477, SYPL1, MAP3K12, SLC22A31, ZNF213-AS1, GOLGA5, LOC107985020, SLC35F2, SLC15A2, ENSG00000273796, KANTR, STXBP1, ENSG00000230438, PDK3, PXT1, SH3GLB1, ASTILCS, RNF14P4,
C1orf105, ATP5F1B, RMND5A, DZIP1L, C1orf141, CTRB1, PFKM, ABHD17A, URAHP, CLUL1, AC073046.1, TMEM250, SNHG26, TST, ATP5F1D, SRCIN1, PEX13, MIR200CHG, TMEM101, ELK1, POLH, ENSG00000176700, NHP2, KLF15, CRIPT,
LDB1, NDUFS2, PEBP4, AC022364.1, ZNF319, CACNA2D4, LPXN, EPHA1, MIR4795, ENSG00000278999, DYNC1LI1, PARP6, AC104187.1, ENSG00000232212, AC017100.1, TAX1BP1-AS1, KCNMB4, STAT5A, CBR3-AS1, ENSG00000243280, AC008115.1, ADD3, SLC25A48, ADGRF4, CZIB,
TPP2, BCL2A1, AL161640.1, PCM1, AL596094.1, ENSG00000233098, MTFMT, CAMK2B, FKBP3, ARHGEF4-AS1, TUBA4B, RPL23AP5, PRAG1, STAG3L4, RC3H1, AC104063.1, LINC01574, COLGALT1, CHCHD4, RN7SL442P, FAM131B, ZMIZ1-AS1, HOXA4, CHP2, ARL8B,
CARF, DRD3, AL691432.2, PLA2G4E-AS1, AC134349.1, CPD, ZNF517, DENND4C, ENSG00000279609, ENSG00000255790, ANKRD13C-DT, MAFK, HOXB1, ENSG00000269145, SNRPB, ENSG00000250061, LOC124903629, ENSG00000255145, ACTG1P25, MCL1, MRPL19, LCN8, SETDB2, ZNF398, PFDN5,
KIF1B, EEF1AKMT2, CDKL4, DARS1, PLOD3, ENSG00000278987, RNU6-701P, SNX6, RPL35, BET1L, AC092807.3, SQLE-DT, AC000035.1, CACNG6, WASF1, OGFOD2, TMEM80, MIR128-1, AC012065.1, ZNF207, MRPL39, SPINK13, COL3A1, KCMF1, LINC01825,
SMIM5, FLVCR1-DT, PTEN, Z92544.2, ENSG00000255568, ATP1A3, ORAI3, ZNF106, RNF34, ZNF396, TRAFD1, CHFR, FAXC, ENSG00000272762, AL049539.1, ANKRD12, AC007656.2, LSM14A, AP000781.1, CAMK1D, LINC02140, EMC1, COPS9, AC064801.1, SLC38A9,
MRPS14, DUT, GRB14, LINC02552, ENSG00000227175, ZNF329, FOXL2NB, DHX29, LOC100128362, APBA2, HIC1, KRT18, ENSG00000223485, RNU6-411P, NCAPH2, MIR3146, ENSG00000141858, BASP1-AS1, ZNF554, LITATS1, PTGES3, ZNF674-AS1, ENSG00000259827, COLQ, LINC00242,
LRRN2, PAK4, PICALM, TAF10, AL450344.3, SGMS1, RNASEK-C17orf49, IAH1, PBDC1, F2RL1, MAF1, CROT, CHLSN, ARSD, FNBP4, RNF220, ENSG00000225642, PPARA, DHX37, ABCB9, IRF9, TEX22, AC087620.1, MYOF, NUP50-DT,
CA12, ENSG00000226441, PRKG2-AS1, DPM3, PIP5K1A, YOD1, AC117386.2, TBC1D2B, EVX1, CDCA3, INHBA, NELL2, CLEC2D, ENSG00000277957, RPL7AP26, RPS15A, LINC02981, FITM2, FZD10-AS1, MIR3912, JPH1, ZBED11, MANBA, PLXNA3, ENSG00000279378,
SUOX, MEIS2, NRXN1, EBLN3P, ZEB2-AS1, UBE2B, TSSC4, SYN2, C19orf53, ATP2A1, TNIP1, BLTP1, MLF2, ANKRD44, FBXL18, SEC23B, PNRC1, ENSG00000224321, SLX4IP, CDC37, GBA1, BBS10, ENSG00000223635, GLUD2, CHAF1B,
RPL37A-DT, ENSG00000237092, GNPDA1, RASA4B, ENSG00000236533, ENSG00000278234, FAM185A, STRN3, AC005332.5, LACTB2, WBP1, NAA16, DCLRE1B, E2F6, ENSG00000224579, AC114401.1, NDUFC2-KCTD14, AL031665.2, ENSG00000271631, BEND5, ENSG00000248587, PEX11B, ST3GAL1, N4BP3, ISLR2,
PHAX, AC010320.1, PKD1-AS1, AQP6, EGFL8, CAPN1-AS1, AC073263.1, ANKRD42-DT, LOC124900229, TXNIP, AP002360.2, LRRC71, LYSET, ACOT11, RAB11FIP1, ZNF569, SOCS4, LINC01285, THBS3, ARFGAP3, GSK3B, STMND1, CSMD3, SSH1, H2AC11,
SRC, PANK1-AS1, LOC102723305, TPST1, MMRN2, HYI, MAP6, ARHGAP4, ENSG00000278922, BCAS4, CALR, MPZL2, HABP4, IER2, ZKSCAN2-DT, AP001269.4, SNX7, MCCC2, RABEP1, RNF138, MIR1273C, USP34-DT, ENSG00000223396, ENSG00000203761, UXT,
MIR4258, FIGLA, FMC1, KMT5A, RETSAT, ENSG00000227110, SLC26A6, CWC22, CDH15, MT-CO3, TMEM52, DPY19L2P1, TNFSF12, GYG1, MIR4453HG, SLC31A2, CDK5RAP2, ENSG00000234690, GTPBP4, AC114730.1, KXD1, ENSG00000260148, FZD3, DHRS12, HAUS2,
ENSG00000281010, ADCK2, NXN, TMEM147-AS1, ENSG00000247199, MANEA-DT, CYP19A1, IL13RA1, CDC73, AC013726.1, NTRK1, ACIN1, PAXBP1, BCRP2, CDYL2, AEN, MELK, C4orf51, PCDHB11, AC027451.1, ADAP2, LARGE2, VAMP5, ZKSCAN5, ZDHHC9,
XPOTP1, NUP88, FRYL, AL137796.1, ZNF43, CYYR1-AS1, ENSG00000279243, SOCS3-DT, RN7SL688P, SHISA4, JDP2, SSBP2, ENSG00000224157, UTP11, AC084398.2, ENSG00000257433, MIR7845, AC139887.1, GCSH, PEMT, LOC100996437, MRPL52, ENSG00000256725, RPL5P28, LOC101928450,
CMBL, GABRE, HEY2-AS1, AL512598.1, SEC24A, TADA2A, IGSF8, MDH2, SOS1, TTC8, TMEM266, CFAP96, GADD45B, ADI1, RIPPLY1, SMC3, ENSG00000227195, AC131235.3, SMAD4, AKT1, C1orf74, NSMCE1, RNF123, PRDX1, ENSG00000234784,
AL031848.1, GRM4, LYST, ANKRD49, MIR3646, CCT6P1, NKAP, KCNIP2-AS1, NT5M, FGFR3, AL589642.2, ENSG00000230832, CCDC51, RNA5SP18, ENSG00000266441, ZNF500, XDH, NALCN, AL133410.1, FKBP9, LCIIAR, ARL2, MSRA, UBXN6, LOC102723690,
ENSG00000226200, PALS1, LINC00681, NPHS2, ZNF852, PTRH2, ENSG00000226853, VPS53, GREB1L-DT, SMIM43, SELENOH, LMNTD2, NONO, DNAJC3, TRIM31, RBM38, RRM2, TSTD3, ENSG00000237021, ZMYND8, RPL32P30, OTX1, TOR2A, SF3B5, AC005606.1,
TRIM67, LNPK, ZBTB48, CS, PLCB2, MIA3, AGAP2-AS1, AC079313.2, TMEM52B, OAS2, AL645608.7, AMER3, CREB3, FAM174A, LINC01890, ENSG00000229672, SNX2, AC008737.3, HP1BP3, CAPN10, ENSG00000263370, AL096869.3, ASB13, PSMG1, PIGK,
CSTF3, ENSG00000218180, LOC124903037, IGLV3-22, ADAM33, PCDHGC3, VXN, MT-TK, MAPK10-AS1, USP49, ENSG00000270919, GLRX3, PINK1, AC011481.1, HOXA13, ENSG00000254732, AL033384.1, ENSG00000248668, ENSG00000250529, AC025465.3, ZNF697, MIF4GD-DT, ENSG00000253823, DFFB, RNF157-AS1,
GNG12-AS1, SGSM1, MARCHF2, MAPK6, TPPP, SGSM2, PHC1, MTMR10, EFNA4-EFNA3, HAPSTR1, ENSG00000246334, MYO15B, IER3IP1, HGSNAT, PAX7, TMEM65, ZNF816, SNORD28, UNKL, DNAH2, LOC101929494, ENSG00000253819, PLEKHO2, RPPH1, PEAK1,
SCMH1-DT, Z93930.3, DUSP6, SHOX2, SELENOO, APOBEC3D, GPATCH4, MPRIP, TMED4, ZNF341-AS1, ENSG00000225216, KPNA5, MYCN, ATG5, PLAAT5, ENSG00000248996, AP2A2, CCDC85C, KIAA0825, AP3S2, ADAMTS5, MAN1A1, SYNPR, ENSG00000243491, XRN1,
NHSL3, FAM47E, F11-AS1, ZDHHC7, FAM187A, CPAP, SLC25A19, ENSG00000196295, IGF2BP1, TMEM244, TMEM9, SRRM2-AS1, ENSG00000224167, CEACAM19, FCHSD1, CAMK1, AP001267.2, ZNF407-AS1, MON2, RNF157, CD274, PAG1, BANF1, AL596087.3, NRP1,
MRPL34, ZMYND10, ENSG00000258077, CENPBD1P, H2AC16, TNRC18, GSTA3, ZNF436-AS1, ADGB, PTS, TGFA, POLQ, CRELD2, TMEM191B, KEAP1, LYSMD3, SBSN, MIR1915HG, ENSG00000254596, EP400P1, AL353708.1, CEP164, FASTKD5, FAF1, ENSG00000271680,
OXSM, FIBIN, SLFN12, ID2-AS1, NTHL1, ACAD11, ZNF548, ERP29, ANKIB1, TERT, TAF2, FRAS1, ZNF114, USP54, GRM7, IDS, VPS18, KIRREL1, RASA1, NBEA, OAZ3, SLC38A2, ENSG00000164393, PSMC2, RHOF,
UQCC1, SLC30A3, AL133268.3, AC087623.1, SLC71A1, ENSG00000246323, CYRIB, NOA1, F5, TBC1D12, DCTN4, ADAM22, SLCO2B1, DARS1-AS1, UBA6-DT, NINJ1, PMM1, TCEANC2, RNF170, AC007375.3, ERP44, EML6, B4GALT3, OTUD1, ENSG00000280040,
UBE2Q2P1, LDB2, ENSG00000230084, CEP162, KCTD19, PSMB6, AC073842.2, EGFLAM-AS2, CALD1, PCYOX1L, MYO1B, TMEM198B, EMSY-DT, TRAF6, BSDC1, RN7SL160P, PRORP, CREG2, AC108482.1, LRCH3, RPL5P7, AC147067.1, KPNB1, ENSG00000273472, AC121757.1,
RSPO1, DHX16, USP12, RPRD2, USP15, TMCC2, LINC02321, ENSG00000235043, FAH, GTF3C6, LOC124902769, SDHAP1, RBBP9, TOMM40, ENSG00000274760, FTL, VDAC2, YKT6, ISM2, ALDH1A3, CHMP3, LOC124904890, PPP1R42, FBXW11, HEPACAM2,
ENSG00000278400, GATA6-AS1, NAB1, SHMT1, MBNL1, C16orf86, TGFBR3, VPS37D, UBTF, MIR1302-4, MMACHC, ZNF770, HTR6, GSE1-AS1, PCDH10-DT, KRT12, STS, TMEM62, SNAPC2, LMO7, CYSRT1, TMEM35B, HINFP, CCDC61, STK36,
AL021408.1, LAYN, ENSG00000235354, APOBEC3C, HPS6, ENTR1, VIM-AS1, COQ9, RNU6-40P, GNA11, DNPEP, IFITM2, ME1, IL6R, HLTF, FAM186A, SBF2-AS1, RPS27P30, MYBBP1A, LOC124902333, AGR2, MMP19, ENSG00000251405, PNKP, PALM3,
CCL24, TRAPPC6A, RBM24, POFUT3, NCAPH, SLC25A17, TMPRSS12, AL049597.2, HACD2, CCNA2, COQ8A, HCG9, YIPF4, ENSG00000244879, HSH2D, TBX2, LINC01962, AC097372.1, NAP1L1, MEMO1, LOC101929566, EBI3, UNC13D, DCUN1D2, RBPMS,
CDH1, ENSG00000264545, GOLGB1, AC068205.2, CD226, DNAAF10, AC009093.6, ACOT8, AC233992.1, INTS13, CHRNA5, ADAMTS10, CDHR2, ENSG00000231643, ENSG00000276431, FAM111A-DT, MAP3K4, FAM149B1, SEC61A2, MICU1, H2BC15, GSKIP, VMP1, FOXD3, HM13-AS1,
MLEC, SHISA9, FAM120AOS, KDM1B, CD248, FLCN, ENSG00000283580, RCC2, BATF2, MRGBP, SNORD101, LINC02831, NMD3, NT5C3A, GTF2A1, AC015726.1, CPEB3, C10orf67, TRPV6, ENSG00000266824, FBXO17, PSMG3, VTI1A, ZC3H7A, COL5A3,
SOCS7, ENSG00000255254, RN7SKP11, TSC22D2, SLC44A3-AS1, DPYSL3, RNPEPL1, MIR4645, PFKFB1, LINC00240, NEIL1, UTP25, MORN2, MEAK7, SYAP1, FOXD3-AS1, PRKDC, CHIC1, SPIRE1, UBAC1, USH1G, ASCC2, USP16, ENSG00000226067, SMYD5,
PRR4, SLC6A6, TMTC2, SMC6, EFCAB7, MAB21L3, MRPL48, PLEKHG5, ENSG00000272297, MIR4513, DYNLT4, S100P, SMAD3, PTPMT1, EIF2AK2, HCST, LARS2, ENSG00000159216, USP13, CDK5RAP1, VLDLR-AS1, ZNF462, ASPHD1, ENSG00000264920, ENSG00000267764,
AC005540.1, RHEB, SAMD4B, CSNK2B, LINC01915, SIAH2, TCEA2, CSTPP1, LOC107986951, TRIM29, ENSG00000260908, DOCK1, PPARG, LCA5, ZNF426-DT, MEAF6, MIR7-3, AL355482.1, ITM2B, GHET1, TMEM238L, CHCHD7, AC068790.6, GNPNAT1, LOC105372295,
ZFP90, GBX2, RNU6-833P, MAOB, RNU2-19P, TLN1, TMEM221, ARHGAP44-AS1, TLE3, TECPR2, MIR3926-1, ELOVL3, SOX18, NCKAP1L, TOGARAM2, LNCOC1, ENSG00000271040, ERF, METAP1, PRKCD, TSPAN17, CCDC40, RUNDC3A, SEMA6D, C2orf76,
NEK1, YJU2B, INPPL1, SLX9, STX7, ENSG00000236751, AIDA, RNF181, DNAJA2, ENSG00000279613, LOC124906348, MXD4, ENSG00000213761, FAM151B-DT, PTENP1-AS, C22orf23, RUBCN, MIR4716, AC004771.4, FGF8, MRPL47, FRMD6, MBTPS1, TCP11L2, AC015712.1,
MIR4681, ENSG00000230695, CLPTM1L, HSF2BP, ENSG00000269811, PAX8-AS1, TRAJ23, SLC26A5, PABPC1L, SNRPB2, ABCB10, CPT1C, ARL16, IBTK, DTX4, ACVR2B-AS1, GRM2, TRPM7, S100A16, NEXN, CDC42EP1, CALHM3, RLF, PREP, PPP3CA-DT,
MIR1208, XKR4, CSMD1, SQOR, COX7A2L, UBAP1, SH3BP5, ENSG00000213999, FOXL2, RAB15, ENSG00000224367, SLC2A1-DT, SSTR2, CTSL, AC093702.1, HOXC-AS1, ENSG00000241383, CWF19L1, BTBD1, C6orf52, TMEM131, EOLA1, F3, SIRPA, P2RX4,
DTNA, MRPL12, NR1H3, SLC10A2, ENSG00000180385, BNIP3L, ENSG00000250599, YES1, SPRED3, IER5, AC018521.7, SNX24, AC008686.1, RP9P, SSTR5, EDAR, NOC2L, ANKRD19P, CCND1, RPUSD4, HINT1, ERRFI1, BBS2, CFAP298-TCP10L, AC126763.1,
AC087239.1, RAI1, SNAPC1, LOC124905119, RNU6-2, MCMDC2, MIR148B, NHLRC3, EGLN1, ENSG00000235497, C17orf114, BAZ1A, LINC02166, PHF19, ADCYAP1R1, RTKN2, ENSG00000223745, LOC100996660, LINC01781, LSM7, LYN, DYNC1H1, MAP2K4P1, LINC00940, LOH12CR2,
ZBTB21, HOXC13-AS, NBDY, BMF, MTG2, FBXL14, AC079305.1, TRIM17, C8orf33, ENSG00000280168, USF2, ENSG00000279699, KLF13, KRT223P, CHUK, AC027644.3, SLC27A4, AC020978.4, GDPD5, FAM120A, RECQL, TMC5-AS1, TMEM238, SLC7A6, TBXA2R,
GRHL2-DT, ENSG00000250522, ADAM10, ASB1, MAP4K2, BMAL1, FAM86KP, PTGIS, LOC105371083, ENSG00000278934, ENSG00000267299, RAB8A, ENSG00000236555, ENSG00000279198, PPP1R35-AS1, ENSG00000256825, GALR1, ENSG00000214646, HLA-C, GAPDHP22, FJX1, CRY2, RAD51B, AGGF1, SLC12A2-DT,
ERCC3, LOC124904137, OCEL1, VASP, BBX, AL118558.3, TMEM128, GUCY1A1, GINS3, ENSG00000228918, AC018442.2, EAF2, LINC01671, DZIP1, LRRIQ3, SLC9A6, KCP, ANKRD29, ENSG00000258887, ZBTB6, ENSG00000272865, AL138831.2, MIR3178, IFNAR2, FAM3B,
ENSG00000251461, CPA5, LOC645967, IGLV3-21, ATP11A, KRT4, AC020551.1, EYA3, PAX3, KCNJ2-AS1, EGFLAM, SHROOM3, LINC02532, AP002478.2, TRMT10B, AP003680.1, KIAA1191P2, SNORD114-2, TRBJ2-2, NUF2, SP110, C1GALT1, LIMD2, DYRK2, ENSG00000266929,
SLIRP, PCOLCE-AS1, RSPH3, MRPS34, CSNK1G1, GINS1, ENSG00000267110, ENSG00000260159, PRORSD1P, LOC124900533, POC5, PGS1, OXLD1, USP2-AS1, ADGRG6, ZSCAN20, ENSG00000236156, ANKRD27, CRISPLD2, ZNF616, CALHM6, SNAP25-AS1, SEPTIN8, HNRNPU, EIF4G1,
CYTOR, MMP2, COG5, GPRC5C, TSPAN2, LOC107984851, ERAP1, SLC66A1, ENSG00000266527, FAM86FP, BPNT2, MIR4435-1, AC002094.4, EPB41L3, UBE2Z, ENSG00000238166, HEXD, RNF227, ARFGAP1, CCDC127, DDX50, RN7SL30P, MSH5-SAPCD1, IFT56, PTPN4,
GPER1, XPR1, CFAP410, PRSS12, EEA1, SNHG25, LINC02593, CUL2, ENSG00000255207, RPL7AP74, DYNC2H1, NME2, MIR4733HG, EHMT2, AZIN1, AC048344.4, ACTL6B, ZNF189, AL160004.1, ARL14EP, CACUL1, GLYCTK, BCL2L14, ENSG00000271002, AC073321.1,
GIPC2, ENSG00000256292, RHOBTB3, MOB1B, NEXN-AS1, MT-ATP8, ZNF169, KYAT3, DDX21, ENSG00000273129, MIS12, ENSG00000272657, SREK1IP1, IL15, DHRS4-AS1, CHP1, SPX, FPGT, PRKAG2, KLHDC8B, ENSG00000253125, FAM131B-AS2, SPSB1, GEMIN5, NDUFAF8,
LINC01504, ZNF765, EDNRB, FSIP1, MOSPD3, FRMD8, PARP1, ENSG00000230658, HACL2, GRHL2, ARMC6, ENO1-AS1, RRS1-DT, POLA1, ASAP1, FLII, NXPE2, ENSG00000258048, COBLL1, METTL17, MND1, MRPL1, GBP2, AP000864.1, TFIP11,
IRF5, CACNA2D3-AS1, TPD52L2, EXOSC8, CDKN2A, TMEM167B, BRPF3, ENSG00000237259, ENSG00000278334, MAPK11, PKHD1L1, ENSG00000260101, ENSG00000226668, ZNF696, GAS1RR, ENSG00000266904, CRIP2, ENSG00000275944, PIK3IP1, ABCD4, CLUHP3, SNCAIP, PTPRG, TARS1, APTR,
AL133481.1, CENPA, SMCO2, ZNF174, ENSG00000268643, MARVELD2, AL031668.1, ENSG00000231793, ZNF692-DT, FOXF2, RPS7P3, IFT74-AS1, ADSS2, PLK3, GPBP1L1, BTG3, TIAL1, RNASET2, RDH10-AS1, IQCB1, HBP1, C9orf85, GSN-AS1, EEFSEC, AC009119.2,
ATP2A1-AS1, NOP10, MIPOL1, CDK5RAP3, AC009542.1, PITPNB, BATF, IRGQ, TASOR, MEGF6, HTRA1, EIF4A1, PPP4R3A, LRCH1, ENSG00000235237, RALYL, ENSG00000259347, PIK3CA, MRPS17, SLC7A1, SEC16A, AC009229.1, ENSG00000225205, CYB5B, GNAI2,
CTB-1I21.1, MAP3K14, POLR3H, ELAPOR2, IDH3G, CHRNA7, PRR5, GULP1, STX10, GTPBP3, GALK1, LOC100533667, METTL25, ULBP3, NUDT22, SKA3, MAP3K6, EIF3J, UNC93B1, AL355001.2, NSUN5, CDK14, ENSG00000265008, RAF1, PRSS36,
CNTD1, ENSG00000231566, AC084864.1, CARD10, DDIAS, KATNBL1, ARL14EPP1, CCN1, TCF4, MYL3, TRIM5, LRIF1, RPS15, HCG27, SUPT5H, FAXDC2, ENSG00000250979, HEATR3, CACNA2D1, INTS8, RNF139, STXBP2, SYT8, ZIC1, CPSF7,
SNORD104, YME1L1, TOR3A, ENSG00000282827, KMT2C, NOXO1, TMEM161A, C11orf68, NDUFA6-DT, IGLVI-68, PEX26, GET1, RAD21, HAVCR1, CTNNAL1, MLYCD, HEXA, CCDC134, ENSG00000283234, ANKRD28, DNAJC28, LOC101927495, PALM2, SEPTIN7P1, MAP4K4,
SLCO1A2, RAD23A, ENY2, H2BC26, MPST, MBD4, TMEM191C, ANXA7, ADIPOR1, MST1L, TSPAN4, DGKE, CHD8, CDK11B, VWA3B, TTYH3, ARL5B, GNRHR2, SPATA6, GAK, INO80C, MAMLD1, RASD2, FKBP14, PCID2,
NFAT5, CLCN4, CBLN3, ENSG00000169084, CASP9, LRG1, TXNL1, JTBP1, MRPS5, SYNJ1, TEX41, RTL5, CACNG5, RPS6KA2-IT1, AL513321.2, HSPBP1, TAF1B, AL050403.2, AP5S1, ENSG00000260806, SEZ6L2, ENSG00000269095, PBX1, PCSK6, UBE2V1,
PSMC3, ELOVL5, ENSG00000169093, SNORA24B, PRKAB1, DAAM2, PSKH1, DRD5, ENSG00000260729, CD34, RNU6-920P, TFB2M, LINC02130, DFFA, RYK, UBE2S, RFC5, CPSF4, NDOR1, POLR3G, EMB, LIN28A, GALNT7, SLC46A3, HIRA
